GO term: negative regulation of dendritic spine maintenance
Species: Homo sapiens
Database: Gene Ontology annotations
Description: Any process that stops, prevents or reduces the frequency, rate or extent of dendritic spine maintenance.
Identifier: GO:1902951
Synonyms: down regulation of dendritic spine maintenance; down-regulation of dendritic spine maintenance; downregulation of dendritic spine maintenance
Parent terms: is a negative regulation of cell projection organization; is a regulation of dendritic spine maintenance
Regulates: negatively regulates dendritic spine maintenance
Aspect: biological process
Evidence codes: IDA direct assay; IEA electronic annotation; IGI genetic interaction; IMP mutant phenotype; ISS sequence or structural similarity; NAS non-traceable author statement

Genes annotated directly (8):
- APOE (apolipoprotein E): acts upstream of or within, IDA PMID:24328732
- APP (amyloid beta precursor protein): involved in, IDA PMID:18568035; IDA PMID:22820466; NAS PMID:22820466
- CFL1 (cofilin 1): involved in, IEA
- FYN (FYN proto-oncogene, Src family tyrosine kinase): involved in, ISS (occurs in cerebral cortex neuron; part of response to amyloid-beta); IEA
- GRIN2B (glutamate ionotropic receptor NMDA type subunit 2B): involved in, ISS (occurs in cerebral cortex neuron; part of response to amyloid-beta)
- GRIN3A (glutamate ionotropic receptor NMDA type subunit 3A): involved in, IEA
- MIR30B (microRNA 30b): involved in, ISS (occurs in hippocampal pyramidal neuron; occurs in dentate gyrus granule cell)
- PRNP (prion protein (Kanno blood group)): involved in, ISS (occurs in cerebral cortex neuron; part of cellular response to amyloid-beta); IEA

Complexes and other annotated entities (6):
- Amyloid-beta protein 40 complex: involved in, IDA PMID:18568035
- Amyloid-beta protein 40 oligomeric complex: involved in, NAS PMID:22820466
- Amyloid-beta protein 40/42 oligomeric complex: involved in, IGI with APP, UniProtKB:P35439 (occurs in hippocampal pyramidal neuron) PMID:17360908; IMP (occurs in hippocampal pyramidal neuron; part of negative regulation of synapse structural plasticity) PMID:17360908; NAS PMID:22820466
- Amyloid-beta protein 42 complex: involved in, IDA (occurs in hippocampal pyramidal neuron) PMID:18568035; IDA PMID:22820466
- Amyloid-beta protein 40/42 complex: involved in, IDA (occurs in hippocampal pyramidal neuron) PMID:18568035; IDA PMID:18568035
- Amyloid-beta protein 42 oligomeric complex: involved in, NAS PMID:22820466; IGI with PRNP (occurs in hippocampal neuron) PMID:24012003
